Disease: distal arthrogryposis type 1
Species: Homo sapiens
Database: Rat Genome Database disease ontology annotations
Description: A distal arthrogryposis characterized by autosomal domiant inheritance of contractures of the distal regions of the hands and feet with no facial involvement or other anomalies.
Identifier: DOID:0111596
Synonyms: AMCD1; DA1; digitotalar dysmorphism; distal arthrogryposis multiplex congenita, type 1; distal arthrogryposis multiplex congenita, type I; hereditary ulnar drift
Parent terms: is a distal arthrogryposis; is a Congenital Foot Deformities; is a Congenital Hand Deformities
Child terms with annotated genes: distal arthrogryposis type 1A (3); distal arthrogryposis type 1B (1); distal arthrogryposis type 1C (1)
Evidence codes: IAGP association of genotype and phenotype

Genes annotated directly (1):
- TPM2 (tropomyosin 2): IAGP from ClinVar PMID:11738357; IAGP from ClinVar PMID:17339586; IAGP from ClinVar PMID:19155175; 2 more

Further genes annotated to more specific terms (4):
MET MYL11 MYBPC1 CNTNAP1
